Gene set: Congenital heart block
Species: Homo sapiens
Database: Enrichr library Rare Diseases AutoRIF ARCHS4 Predictions
Set type: genes associated with a disease
Resource: https://amp.pharm.mssm.edu/geneshot/

Genes (200):
CD4, AQP9, DDX60L, NFAM1, ARHGAP30, LRRC25, PLEKHO1, PPM1M, C5AR1, UNC93B1, HELZ2, EHBP1L1, TFEB, TBXAS1, MGAT1, RNF19B, FCER1G, SIGLEC1, EPSTI1, TNFSF10, TRIM25, LITAF, OGFR, MOB3C, ZC3H12A,
ABTB1, PLEKHO2, MX2, ARHGAP27, LILRB3, OSCAR, CORO1A, PARP10, EMILIN2, APOBR, CTSZ, OAS3, IL4R, IL17RA, IRF9, SPI1, N4BP1, RASSF5, TRIM22, IRF7, STAT6, LILRB2, NINJ1, PILRA, HCLS1,
GBP2, FCGR2C, MYO1G, ADORA2A, ZDHHC18, CLEC4E, HLA-A, MVP, OAS1, NCKAP1L, ADGRE2, TCIRG1, EHD1, APOL6, EVI2B, STAT2, TAP1, LCP1, TNIP1, PML, IL6R, MYD88, TMEM127, TLR2, SQOR,
GMIP, SIGLEC9, GBP1, CHST15, TICAM1, SIRPA, NFKB2, PLCB2, LCP2, PIK3R5, PIK3AP1, IFNGR2, CYTH1, ALOX5, MPEG1, ARAP1, LILRB4, CASP4, CYBB, PTPN6, ADAM8, TYROBP, FCGRT, ITGAX, AP5B1,
HCK, PIK3CD, CLEC7A, LGALS9, STK40, PRKCD, TRAF1, NOD2, STAT1, SELPLG, APOL3, SBNO2, RPS6KA1, LSP1, LYN, BCL3, CD53, ADA2, EFHD2, LAPTM5, GPSM3, THEMIS2, SECTM1, MAN2B1, NPL,
ARRB2, DTX3L, TNFAIP2, NCF1, FMNL1, PPP1R18, SMAP2, HLA-B, APOBEC3A, SIGLEC14, TYMP, IL10RA, CCR1, CD68, IRF5, LILRA6, TLR4, ACSL1, NCF2, NADK, WAS, IFIT3, FGR, TLR8, VSIR,
IRF1, CD40, CYTH4, STX11, HLA-E, LRG1, CMPK2, CSF2RB, IFIH1, MX1, PTAFR, DHX58, CCR5, ADGRE5, RELB, NFKB1, LILRB1, STXBP2, CTSS, AOAH, MYO1F, GNAI2, CFP, FCGR3A, GRN,
VASP, LAP3, TNFRSF14, SLC43A2, RIN3, NCF1B, ELL, RHOG, ELF4, NCF4, WIPF1, CD14, MYO9B, NLRC5, TNFRSF1B, OASL, FPR1, SLC15A3, ARHGAP45, PARP14, OAS2, ICAM1, PARP12, IFIT2, NCF1C
